propionate metabolic process
Aspergillus nidulans FGSC A4, Gene Ontology annotations

The chemical reactions and pathways involving propionate, the anion derived from propionic (propanoic) acid, a carboxylic acid important in the energy metabolism of ruminants.

Identifier: GO:0019541
Synonyms: propanoate metabolic process; propanoate metabolism; propionate metabolism
Parent terms: is a short-chain fatty acid metabolic process
Child terms with annotated genes: propionate catabolic process (4)
Aspect: biological process
Evidence codes: IBA biological aspect of ancestor

Genes annotated directly (1):
- ANIA_06639 (putative 2-methylcitrate dehydratase mcdB): involved in, IBA

Further genes annotated to more specific terms (3):
- mclA
- coaT (acetyl-CoA hydrolase ACH1)
- mcsA (citrate (Si)-synthase mcsA)
